Organism: Homo sapiens
Source: Harmonizome dataset DISEASES Text-mining Gene-Disease Association Evidence Scores
Set type: disease
Association: gene-disease associations from automated text-mining of biomedical literature
Measurement: association by text-mining

Genes (188):
MUSK TTN CHRNA1 ACHE BCHE RAPSN CD4 LRP4 RYR1 CHRNA4 OMG DOK7 NMT1 KCNA4 TMPO FOXP3 AIRE CTLA4 CHRNE HLA-DRB1 CST7 AKAP12 HLA-A TGFB1 PTPN22
AQP4 TNFSF13B POMC COLQ MBP CD55 CD79A MB IL2 IL4 CD5 HLA-DQA1 HLA-DQA2 ALB CHRNB1 IFNA1 MAG ADRA1D CACNA1S GAD2 CXCR5 SNRNP27 CXCL13 LTA HLA-DPB1
MYH13 CD58 CTSV HLA-B B3GAT1 CD19 CCL21 DPYSL5 CR1 HLA-C TNIP1 CD86 ARPC5L CAMP CD80 CHRND ARPC5 CD59 IL1B RPS13 TNF TSPO TRPC3 MYF6 CNTNAP2
DYNLT1 IL10 ENOX1 CHAT NCAM1 CD40LG PRF1 PRSS16 CASK CD40 CD69 CSF2 TRAC NDUFA5 MYOG SNED1 RELB AGRN CYP21A2 LGI1 ADRB2 C5AR1 SYT1 TG CA3
VPREB1 HLA-DQB1 HSPG2 PHYH TCHH HLA-E MOG MYOD1 TMX1 STAM CD276 GOLIM4 CIC IGHV3-30 GABRB1 ICAM1 OAT PTPN12 PTPRD CHRNG IL7R AFP PSMA1 AKAP1 NRG4
SIL1 HLA-DQB3 AMPD1 TNFRSF13C C3 CACNA1B IL2RA PIK3C2A PANX2 PGA3 PGA4 BRDT RND1 TSHR CLEC4C GFER WAC PTPN3 NR3C1 TNFRSF1B ERC1 PXDN SCO1 NELFCD RBP3
STIM1 CDR2 NRG2 TPM1 TFRC PTPRC HSPD1 VPS11 NLE1 TUBB2A MBD5 F8 MRPS7 CXCR3 CTTN CENPC PTPN11 C4A ADA MIR185 CNTFR TNFRSF21 CNTN2 PDP1 CD52
TUBB GNAT3 CIITA SRPRA IL17A IGHV3-9 NUMBL BAG6 IFNB1 MTX1 IGLV9-49 BIN3 SLC5A8

Gene list: myasthenia gravis
OMIM mapping confirmed by DO. [SN]. (Human Disease Ontology, DOID_437)
